# Rras2

Organism: Mus musculus
Source: miEAA, miRTarBase mature

microRNAs (2):
- mmu-miR-3065-5p
- mmu-miR-703
